cerebral creatine deficiency syndrome 1
Danio rerio, Alliance of Genome Resources disease annotations

A cerebral creatine deficiency syndrome that is characterized by mental retardation, severe speech delay, behavioral abnormalities and seizures, has material basis in mutation in the SLC6A8 gene on chromosome Xq28.

Identifier: DOID:0050800
Synonyms: CCDS1; creatine deficiency syndrome 1; creatine deficiency, X-linked; creatine transporter defect; creatine transporter deficiency; SLC6A8-related creatine transporter deficiency
Parent terms: is a cerebral creatine deficiency syndrome; is a Metabolic Brain Diseases, Inborn; is a X-Linked Intellectual Developmental Disorders
Evidence codes: IEA electronic annotation

Associated genes (1):
- slc6a8 (solute carrier family 6 member 8): implicated via orthology, IEA based on SLC6A8 (Hsa), Slc6a8 (Mmu)
